Organism: Homo sapiens
Source: Enrichr library DGIdb Drug Targets 2024
Set type: protein targets of a drug or compound
Resource: https://dgidb.org/

Genes (23):
KDR, OSMR, CDH2, CXCL8, PRKCE, GSTM1, CACNA2D3, KEAP1, TANC1, OSGEP, TP53, APEX1, AREG, TMEM167A, CDK1, IDH1, MUTYH, ATM, STK11, PIK3CA, TGFB1, TNF, RIGI

Gene list: RADIOTHERAPY
